mammary gland involution (GO:0060056)
Homo sapiens, miEAA, GO Annotations indirect mature

microRNAs (75):
hsa-miR-103a-3p hsa-miR-106a-5p hsa-miR-106b-5p hsa-miR-107 hsa-miR-1224-5p hsa-miR-1238-3p hsa-miR-124-3p hsa-miR-1261 hsa-miR-1304-5p hsa-miR-17-5p hsa-miR-1911-3p hsa-miR-192-5p hsa-miR-194-5p hsa-miR-199a-5p hsa-miR-203a-3p hsa-miR-208a-5p hsa-miR-208b-5p hsa-miR-20a-5p hsa-miR-20b-5p hsa-miR-26b-5p hsa-miR-3140-3p hsa-miR-3150b-3p hsa-miR-3201 hsa-miR-338-5p hsa-miR-34b-5p
hsa-miR-34c-5p hsa-miR-3609 hsa-miR-3612 hsa-miR-3915 hsa-miR-3973 hsa-miR-4277 hsa-miR-4428 hsa-miR-4463 hsa-miR-4468 hsa-miR-4514 hsa-miR-4517 hsa-miR-4645-5p hsa-miR-4673 hsa-miR-4689 hsa-miR-4691-5p hsa-miR-4692 hsa-miR-4695-5p hsa-miR-4722-5p hsa-miR-4784 hsa-miR-4791 hsa-miR-4796-3p hsa-miR-488-5p hsa-miR-5004-3p hsa-miR-5193 hsa-miR-519d-3p
hsa-miR-520g-3p hsa-miR-520h hsa-miR-526b-3p hsa-miR-548ah-5p hsa-miR-556-5p hsa-miR-577 hsa-miR-584-3p hsa-miR-593-5p hsa-miR-6165 hsa-miR-627-3p hsa-miR-629-5p hsa-miR-650 hsa-miR-660-3p hsa-miR-670-3p hsa-miR-6749-3p hsa-miR-6753-5p hsa-miR-6792-3p hsa-miR-6839-3p hsa-miR-6858-5p hsa-miR-6888-5p hsa-miR-7-5p hsa-miR-766-5p hsa-miR-873-5p hsa-miR-9-5p hsa-miR-93-5p
